Organism: Homo sapiens
Source: KEA3, PIPs library
Content: binding partners predicted by PIPs

Interacting proteins (19):
- ARPC1B (actin related protein 2/3 complex subunit 1B)
- CDK4 (cyclin dependent kinase 4)
- CRKL (CRK like proto-oncogene, adaptor protein)
- EIF4G2 (eukaryotic translation initiation factor 4 gamma 2)
- EIF4G3 (eukaryotic translation initiation factor 4 gamma 3)
- EPHB1 (EPH receptor B1)
- EPHB2 (EPH receptor B2)
- FGR (FGR proto-oncogene, Src family tyrosine kinase)
- FYN (FYN proto-oncogene, Src family tyrosine kinase)
- GRB2 (growth factor receptor bound protein 2)
- HCK (HCK proto-oncogene, Src family tyrosine kinase)
- HCLS1 (hematopoietic cell-specific Lyn substrate 1)
- KDR (kinase insert domain receptor)
- NCK1 (NCK adaptor protein 1)
- PCBP1 (poly(rC) binding protein 1)
- PCBP2 (poly(rC) binding protein 2)
- PDGFRB (platelet derived growth factor receptor beta)
- WIPF1 (WAS/WASL interacting protein family member 1)
- ZAP70 (zeta chain of T cell receptor associated protein kinase 70)

Kinase: PKN3 (protein kinase N3)
